# axon branching variant

Organism: Caenorhabditis elegans
Source: WormBase phenotype annotations

Animals display variations in the number or pattern of axonal tracts stemming from the neuron cell body, compared to that observed in control animals.

Genes whose perturbation gives this phenotype (40):
- unc-5 (Netrin receptor unc-5): (allele) WBPaper00040147
- bar-1 (Beta-catenin/armadillo-related protein 1): (allele) WBPaper00031872
- cfz-2 (Frizzled-2): (allele) WBPaper00026706
- gei-1 (START domain-containing protein): (RNAi) WBPaper00045955
- mec-12 (Detyrosinated tubulin alpha-3 chain): (allele) WBPaper00045955
- unc-116 (Kinesin heavy chain): (RNAi) WBPaper00045955
- unc-104 (Kinesin-like protein unc-104): (allele) WBPaper00045955
- mnm-6: (allele) WB:WBVar01473955
- ZC262.7 (Kinesin motor domain-containing protein): (RNAi) WBPaper00045955
- sax-3 (Protein sax-3): (allele) WBPaper00045955
- madd-2 (E3 ubiquitin-protein ligase TRIM9): (allele) WBPaper00027335; (allele) WBPaper00036484; (allele) WBPaper00045955
- syd-1 (Rho GTPase-activating protein syd-1): (allele) WBPaper00045955
- unc-2 (Voltage-dependent calcium channel type A subunit alpha-1): (allele) WBPaper00045955
- daf-2 (Insulin-like receptor subunit beta;Protein kinase domain-containing protein;receptor protein-tyrosine kinase): (allele) WBPaper00053569
- mec-15 (F-box/WD repeat-containing protein mec-15): (allele) WBPaper00045955
- mig-2 (Ras-related C3 botulinum toxin substrate 1;Signal recognition particle protein): (allele) WBPaper00045955
- unc-44 (AO66 ankyrin;Ankyrin-2;Trans-sialidase;UNC-44;ZU5 domain-containing protein): (allele) WBPaper00045955
- rhgf-1 (Guanine nucleotide exchange factor): (allele) WBPaper00045955
- cwn-2 (Protein Wnt-2): (allele) WBPaper00026706
- rpm-1 (E3 ubiquitin-protein ligase rpm-1): (allele) WBPaper00004146; (allele) WBPaper00036408; (allele) WBPaper00045955
- ppm-1.A (Protein phosphatase ppm-1.A): (allele) WBPaper00040220
- unc-6 (Netrin unc-6): (allele) WBPaper00036484; (allele) WBPaper00040147
- unc-40 (Netrin receptor unc-40): (allele) WBPaper00036484; (allele) WBPaper00040147; (allele) WBPaper00045955
- syd-2 (Liprin-alpha): (allele) WBPaper00045955
- syd-9 (Zinc finger protein syd-9): (allele) WBPaper00027711
- kal-1 (WAP-type 'four-disulfide core): (allele) WB:WBVar00145442; (RNAi) WBPaper00041895
- rack-1 (Small ribosomal subunit protein RACK1): (RNAi) WBPaper00037834
- pst-1 (Adenosine 3'-phospho 5'-phosphosulfate transporter 1): (allele) WBPaper00035477; (RNAi) WBPaper00035477
- hst-3.2 (Sulfotransferase domain-containing protein): (RNAi) WBPaper00041895
- pha-2 (Homeobox protein HEX homolog pha-2): (allele) WBPaper00031671
- lin-5 (Spindle apparatus protein lin-5): (allele) WBPaper00000008
- hum-7 (Unconventional myosin-IXa-like): (RNAi) WBPaper00045955
- ptp-3 (Tyrosine-protein phosphatase Lar-like;protein-tyrosine-phosphatase): (RNAi) WBPaper00045955
- rax-4: (allele) WBPaper00027335
- T16G1.5 (CHK kinase-like domain-containing protein): (RNAi) WBPaper00043988
- unc-10 (Rab-3-interacting molecule unc-10): (allele) WBPaper00045955
- atat-2 (Alpha-tubulin N-acetyltransferase 2): (allele) WBPaper00045955
- mec-7 (Tubulin beta-1 chain): (allele) WBPaper00045955
- unc-34 (VASP tetramerization domain-containing protein;VASP_tetra domain-containing protein;WH1 domain-containing protein): (allele) WBPaper00045955
- unc-73 (CRAL-TRIO domain-containing protein;DH domain-containing protein;Rho guanine nucleotide exchange factor 26;Triple functional domain protein): (allele) WBPaper00045955

Identifier: WBPhenotype:0000633
Parent terms: is a axon morphology variant; is a axon outgrowth variant
